Monoparesis - leg
Homo sapiens, Enrichr library DisGeNET

Set type: genes associated with a disease
Resource: https://www.disgenet.org

Genes (37):
ALDH18A1, AP5Z1, ATL1, BSCL2, CACNA1S, CAV1, CYP7B1, DCTN1, DDHD1, DDHD2, DSTYK, DYSF, ERLIN2, FBXO38, FHL1, GABRA3, GBA2, HSPB1, HSPD1, HYCC1, KCNJ18, KIF1A, KIF5A, NF1, NIPA1,
PLP1, PRNP, REEP1, RTN2, SPART, SPAST, SPG11, SPG21, SPG7, WASHC5, ZFYVE26, ZFYVE27
